# positive regulation of TOR signaling

Organism: Candida dubliniensis CD36
Source: Gene Ontology annotations
Aspect: biological process
Evidence codes: IEA electronic annotation

Any process that activates or increases the frequency, rate or extent of TOR signaling.

Genes annotated directly (2):
- CD36_15810 (uncharacterized protein): acts upstream of or within, IEA
- CD36_35350 (uncharacterized protein): acts upstream of or within, IEA

Further genes annotated to more specific terms (1):
RHB1

Identifier: GO:0032008
Synonyms: positive regulation of target of rapamycin signaling pathway; positive regulation of target of rapamycin signalling pathway; positive regulation of TOR signaling pathway; positive regulation of TOR signalling pathway; up regulation of TOR signaling pathway; up-regulation of TOR signaling pathway
Parent terms: is a regulation of TOR signaling; is a positive regulation of intracellular signal transduction
Regulates: positively regulates TOR signaling
Child terms with annotated genes: positive regulation of TORC1 signaling (1)
